Relations of Homo sapiens GALNT10 in curated interaction databases, through Pathway Commons

GALNT10 interacts with ADAMTS2 (BioGRID) [PMID 33961781]; AMIGO3 (BioGRID) [PMID 33961781]; ATF2 (BIND) [PMID 15546613]; ATP5MC1 (BioGRID) [PMID 33961781]; ATXN1 (IntAct) [PMID 32814053]; BCL2 (BioGRID) [PMID 33961781]; BCL2L1 (BioGRID) [PMID 33961781]; CCT7 (BioGRID) [PMID 33961781]; CDC6 (BIND) [PMID 16109380]; CEMIP2 (BioGRID) [PMID 33961781]; CHD1L (BioGRID) [PMID 33961781]; CNNM1 (BioGRID) [PMID 33961781]; CNOT2 (IntAct/BioGRID) [PMID 32296183]; CSNK2A1 (BIND) [PMID 15893730]; CSNK2B (BIND) [PMID 15893730]; CTDP1 (BIND) [PMID 15893730]; CTSF (BioGRID) [PMID 33961781]; CYBC1 (BioGRID) [PMID 33961781]; DR1 (BIND) [PMID 15893730]; DRAP1 (BIND) [PMID 15893730]; E2F1 (BIND) [PMID 15706352]; E2F2 (BIND) [PMID 15706352]; E2F3 (BIND) [PMID 15706352]; E2F4 (BIND) [PMID 11799067, 15525513, 15706352, 15782160]; ECSCR (BioGRID) [PMID 33961781].
GALNT10 interacts with ERCC3 (BIND) [PMID 15893730]; EXT1 (BioGRID) [PMID 33961781]; FAM118B (BioGRID) [PMID 33961781]; FLNA (IntAct) [PMID 32814053]; FOXM1 (BIND) [PMID 15654331]; GCNT1 (BioGRID) [PMID 33961781]; GTF2F1 (BIND) [PMID 15893730]; HLA-DPA1 (BioGRID) [PMID 33961781]; HNRNPL (BioGRID) [PMID 28611215]; HYAL2 (BioGRID) [PMID 33961781]; IGSF3 (BioGRID) [PMID 33961781]; IL1RAP (BioGRID) [PMID 33961781]; ITGA7 (BioGRID) [PMID 33961781]; JUN (BIND) [PMID 15546613]; KDM5A (BIND) [PMID 15949438]; KLF11 (IntAct) [PMID 32814053]; LARGE2 (BioGRID) [PMID 33961781]; LYPD3 (IntAct/BioGRID) [PMID 26186194, 28514442, 33961781]; LYZL1 (BioGRID) [PMID 33961781]; MCM5 (BIND) [PMID 16109380]; MED23 (BIND) [PMID 15893730]; MGAT4B (BioGRID) [PMID 33961781]; MOV10 (BioGRID) [PMID 22658674]; MUC1 (HPRD) [PMID 12417297]; MUC7 (HPRD) [PMID 12417297].
GALNT10 interacts with MYC (BIND) [PMID 15944709]; NCR3 (BioGRID) [PMID 33961781]; NDST1 (BioGRID) [PMID 33961781]; NXF1 (BioGRID) [PMID 22658674]; NXPE3 (BioGRID) [PMID 33961781]; ORC1 (BIND) [PMID 16109380]; ORC2 (BIND) [PMID 16109380]; ORC4 (BIND) [PMID 16109380]; PDGFRA (BioGRID) [PMID 33961781]; PGAP6 (BioGRID) [PMID 33961781]; PI15 (BioGRID) [PMID 33961781]; PIAS4 (IntAct) [PMID 32814053]; PLXNA2 (BioGRID) [PMID 33961781]; PLXNA3 (BioGRID) [PMID 33961781]; PMS1 (BioGRID) [PMID 33961781]; POLR2A (BIND) [PMID 15899964]; POLR2D (BIND) [PMID 15893730]; PXYLP1 (BioGRID) [PMID 33961781]; RB1 (BIND) [PMID 15949438]; RBL2 (BIND) [PMID 15525513, 15949438]; RHOBTB1 (BIND) [PMID 15949438]; SELENON (BioGRID) [PMID 33961781]; SEMA4F (BioGRID) [PMID 33961781]; SEMA6A (BioGRID) [PMID 33961781]; SLC30A1 (BioGRID) [PMID 33961781].
GALNT10 interacts with SMG8 (BioGRID) [PMID 33961781]; SOD1 (IntAct) [PMID 32814053]; ST6GALNAC3 (BioGRID) [PMID 33961781]; ST6GALNAC4 (BioGRID) [PMID 33961781]; STAT5A (BIND) [PMID 15735688]; SUB1 (BIND) [PMID 15893730]; TAF1 (BIND) [PMID 15899964]; TBP (BIND) [PMID 15893730]; TGOLN2 (BioGRID) [PMID 35696571]; TMEM120A (BioGRID) [PMID 33961781]; TRIM25 (BioGRID) [PMID 29117863]; TRIM67 (BioGRID) [PMID 36215168]; TUBA4A (BioGRID) [PMID 33961781]; UGT2B7 (IntAct) [PMID 24366439]; VIRMA (BioGRID) [PMID 29507755]; YIF1B (BioGRID) [PMID 33961781].